ZNF43 (zinc finger protein 43)
Homo sapiens, ChEA3 tissue library, breast

Content: genes co-expressed with the factor in samples of this tissue

Co-expressed genes (300):
ZNF280D, GABPB2, MDM4, ZNF681, SLC35A3, N4BP2L2, ZNF714, ZNF562, ZFP14, ZNF100, ZNF93, CARF, ZNF528, APOL4, TSEN2, ZNF440, MPV17L, RNF115, ZNF429, ZNF439, ZNF91, RP11-255H23.2, SHPRH, UBN2, ZNF621,
TIGD1, LRIG2, ZNF682, ZNF154, ZNF254, TTC6, C2orf92, ZNF736, SCAI, GOLGA2P5, RP11-1023L17.1, ZNF85, ZNF506, ZBTB37, PHC3, REL, KMT2C, ZNF708, RP11-124L9.2, ZNF430, ZNF765, ZNF793, ARID2, ZNF33A, ZNF626,
BBIP1, GK5, ZNF493, CFAP69, SPEF2, AGO3, ZNF160, AP4S1, FRK, NOPCHAP1, ARMCX4, ZNF264, ANKRD36BP2, ZNF117, CCDC125, KCNA7, NPIPB4, THAP6, SLC25A16, PLEKHA5, ZNF37BP, MTRFR, INTU, CFLAR, SMAD2,
ZNF891, RPAP2, ZNF83, ABHD18, ZNF701, ADAM32, ZNF107, SETMAR, INO80D, POLR1HASP, IFT38, RPS6KA5, ARSG, ZNF480, RP11-568K15.1, DNAL1, VPS13B, ASH1L, WDPCP, ADCY2, ZNF610, TCTN1, HLA-L, SETD2, ZNF738,
OLA1P3, ODF2L, ZNF486, ASB3, ZNF808, NKTR, INTS6, PUS7L, CCDC30, DPY19L3, ZNF514, BLOC1S6, ATP9B, MIPOL1, ZNF571, HELB, ZNF814, ZNF875, GTF2IRD2B, CYB5R5, MAPKAPK5, RASEF, BMS1P1, C5AR2, ZNF844,
FAM241A, REV3L, EFHC1, ZNF611, HLA-DQA1, CA5B, FGF13, ZNF8, ABI2, TMEM170A, CLEC2D, ZNF850, ASPA, CCDC162P, ALG11, BAZ2B, MORC4, ORC4, RP11-111M22.2, FTO, USF3, ZNF519, ZNF37A, KPNA5, RALGAPA1,
SLC35D4, ATF7IP, CSPG4P12, CNOT2, GYG2P1, PATJ, CATSPERB, ARID1B, MTO1, ZNF525, ZNF780B, LRRC37A2, ZNF445, ZNF549, TPM3P9, TYW5, ZNF726, CTD-2245F17.3, PCDHA10, KLRD1, ICE2, SPICE1, HCAR1, ZNF471, ZNF383,
ZNF292, SMG1P1, SLC35E3, CCDC144BP, ZNF619, SULT1B1, CHRM5, ZNF667, CTD-2554C21.2, ZNF253, MYEF2, PIAS2, SFT2D2, PPIP5K2, DMAC2L, CYSLTR1, MGA, GTF2IRD2, ZNF813, SANBR, GDAP2, ZNF518A, ATXN3, SLFN12L, CROCCP3,
RGPD5, THUMPD1, PEAK1, BLTP1, ADGRV1, SCN3B, RP11-124L9.1, ZNF829, DDHD1, THADA, ZNF680, ZNF568, ZNF713, B4GALNT2, ZNF250, IPO5P1, FARP1, TMEM116, AFG2A, ZNF662, XPNPEP3, CCDC144A, TBCK, ZNF766, ENOSF1,
ZNF675, SPDYE16, CFAP54, EP400P1, FMO5, SMG1, ASTN2, PCDHA4, TMEM212, RP11-313J2.1, CNKSR3, FBXO15, PLEKHM1P1, MMS22L, ERVW-1, ZNF605, KATNAL2, ALMS1, ZNF763, MBD5, NPHP3, LRRTM2, PLEKHH2, TMEM67, ZNF195,
HERC1, ZNF665, VENTXP4, EPC1, AC092881.1, TRMT9B, PAAF1, CCDC122, MCM9, SNX29P2, BCLAF3, PCDHGA8, LCLAT1, MYB, POGZ, ZNF566, FAM228B, SZT2, TMEM45A, HEMK1, CYP3A5, POU5F2, ZNF84, ZNF257, ATP6V0A2,
DIP2C-AS1, TBC1D32, IL12RB1, RP13-726E6.2, HINFP, PGBD2, CHRNA7, RAD51D, KIAA1958, SGK3, RGPD6, ZFP30, LHFPL5, PLCXD1, WTIP, RP11-504P24.3, ACOT11, ZNF789, ABRAXAS1, ZSCAN30, CLN5, CHST12, CA5A, TOGARAM2, CDKL5
